atypical hemolytic-uremic syndrome
Homo sapiens, GenCC gene-disease validity submissions

Identifier: MONDO:0016244

Genes (4):
- VTN (vitronectin): limited (autosomal dominant, PanelApp Australia) PMID:30377230
- CFI (complement factor I): definitive (autosomal dominant, ClinGen) PMID:15173250 PMID:15917334
- CD46 (CD46 molecule): definitive (semidominant, ClinGen) PMID:1588280 PMID:14566051
- CFH (complement factor H): definitive (semidominant, ClinGen) PMID:12424708 PMID:14978182

Shown not to apply (1):
- THBD (thrombomodulin): disputed evidence (autosomal dominant, ClinGen)
